Gene list: Bergamottin CTD 00002714
Species: Homo sapiens
Database: Enrichr library DSigDB
Set type: genes related to a drug: targets, kinase assay hits, perturbation signatures and literature links
Resource: http://tanlab.ucdenver.edu/DSigDB/DSigDBv1.0/

Genes (19):
AHR, BACE1, CD74, CYP1A2, CYP1B1, CYP2B6, CYP2C19, CYP2C9, CYP2D6, CYP3A4, DRD1, NR1I2, NR1I3, TSHR, UGT1A1, UGT1A10, UGT1A7, UGT1A8, UGT1A9
